GO term: GMP reductase complex
Species: Xenopus laevis
Database: Gene Ontology annotations
Description: An oxidoreductase complex which is capable of GMP reductase activity. It catalyses the irreversible reaction: GMP + 2 H+ + NADPH => IMP + NADP+ + NH4.
Identifier: GO:1902560
Parent terms: is a oxidoreductase complex
Aspect: cellular component
Evidence codes: IEA electronic annotation

Genes annotated directly (2):
- gmpr.L (guanosine monophosphate reductase L homeolog): part of, IEA
- gmpr2.S (guanosine monophosphate reductase 2 S homeolog): part of, IEA
